# hyperthyroxinemia

Organism: Rattus norvegicus
Source: Alliance of Genome Resources disease annotations
Evidence codes: IEA electronic annotation

A thyroid gland disease that is characterized by elevated thyroxine levels in the blood.

Associated genes (1):
- Alb (albumin): marker via orthology, IEA based on ALB (Hsa) | implicated via orthology, IEA based on ALB (Hsa)

Further genes annotated to more specific terms (4):
- Ncoa1 (nuclear receptor coactivator 1)
- Thra (thyroid hormone receptor alpha)
- Thrb (thyroid hormone receptor beta)
- Ttr (transthyretin)

Identifier: DOID:2855
Synonyms: hyperthyroxinemias
Parent terms: is a thyroid gland disease
Child terms with annotated genes: dystransthyretinemic hyperthyroxinemia (1); thyroid hormone resistance syndrome (3)
